Gene set: mir486
Species: Homo sapiens
Database: Harmonizome dataset GeneRIF Biological Term Annotations
Set type: biological term
Association: gene-biological term associations from literature-supported statements describing functions of genes
Measurement: association by literature curation

Genes (11):
- PTEN (phosphatase and tensin homolog)
- IGF1R (insulin like growth factor 1 receptor)
- MIR21 (microRNA 21)
- SERPINE1 (serpin family E member 1)
- MIR214 (microRNA 214)
- FUS (FUS DNA/RNA binding protein)
- DDIT3 (DNA damage inducible transcript 3)
- IGF1 (insulin like growth factor 1)
- PIK3R1 (phosphoinositide-3-kinase regulatory subunit 1)
- MIR486-1 (microRNA 486-1)
- OLFM4 (olfactomedin 4)
